Organism: Homo sapiens
Source: Alliance of Genome Resources disease annotations
Evidence codes: IAGP association of genotype and phenotype

Associated genes (1):
- ZNF711 (ZFX family zinc finger ZNF711): implicated, IAGP

Disease: non-syndromic X-linked intellectual disability 97
A non-syndromic X-linked intellectual disability characterized by mild to moderate intellectual disability with speech delay that has material basis in mutation in the ZNF711 gene on chromosome Xq21.1.
Identifier: DOID:0112046
Synonyms: INTELLECTUAL DISABILITY, X-LINKED 97; MRX65; MRX97; MRXZ; nonsyndromic X-linked intellectual developmental disorder 97; XLID97
Parent terms: is a non-syndromic X-linked intellectual disability
